Set: tertiary granule
Species: Homo sapiens
Database: Harmonizome dataset GO Cellular Component Annotations 2023
Description: A secretory granule that contains cathepsin and gelatinase and is readily exocytosed upon cell activation; found primarily in mature neutrophil cells. (Gene Ontology, GO_0070820)
Link: http://amigo.geneontology.org/amigo/term/GO:0070820
Set type: cellular component
Association: gene-cellular component associations from curated gene annotations
Measurement: association by literature curation

Genes (163):
ADGRE3, CTSD, RAP2C, CD300A, CHIT1, LAIR1, MGAM, GOLGA7, PITX3, CYSTM1, CTSH, ATAD3B, ATP8B4, SLC2A3, NCKAP1L, HP, PGM1, PPBP, FPR2, GPR84, AP2A2, RHOA, KCNAB2, PTPRB, LAMTOR1,
TNFAIP6, DSG1, CAMP, ANO6, LAMP2, CEACAM1, PLAU, SERPINB6, TSPAN14, TMC6, DOK3, FRMPD3, VPS35L, LRG1, CANT1, CD59, RAB14, RAC1, PRCP, CFP, FCER1G, CTSS, STXBP2, ENPP4, QSOX1,
ADAM10, NFASC, SERPINB10, CYFIP1, GAA, GGH, ILF2, ATP11A, PGLYRP1, MMP8, NRAS, TCIRG1, TBC1D10C, YPEL5, FTH1, PTAFR, CD177, ATP6V0A1, ATP6AP2, CD55, COPB1, IDH1, GSDMD, SIGLEC5, DIAPH1,
CD47, LILRA3, CST3, OSCAR, SLC11A1, LYZ, MMP9, CXCL1, SERPINB12, ITGB2, TMEM63A, LILRB2, SIRPA, PRSS3, CD33, UBR4, DYNLL1, FCAR, NBEAL2, PKP1, CLEC12A, DBNL, CD93, DSC1, MCEMP1,
DSP, SVIP, TCN1, FLG2, VAMP1, SIGLEC14, DYNC1LI1, TARM1, CYBA, CHRNB4, NIT2, CLEC4D, ASAH1, LTA4H, ARL8A, STX7, CLEC5A, FOLR3, CLEC4C, ITGAM, PLD1, CSTB, LAMP1, OLR1, ARMC8,
ATP6V0C, QPCT, TIMP2, SNAP25, LAMTOR2, PRG3, SPTAN1, FPR1, ORM1, STOM, CEACAM8, PTPN6, SNAP23, ITGAX, CD53, CD58, CNN2, STXBP3, STBD1, B2M, LGALS3, ADAM8, RAP2B, CRISP3, CLU,
CR1, ALDOA, CDA, HGSNAT, LTF, TMEM179B, LAMTOR3, HBB, PTPRN2, ALDOC, VAMP8, OLFM4, CYBB
